GO term: alpha-1,6-mannosylglycoprotein 2-beta-N-acetylglucosaminyltransferase activity
Species: Homo sapiens
Database: Gene Ontology annotations
Description: Catalysis of the reaction: UDP-N-acetyl-D-glucosamine + alpha-D-mannosyl-1,6-(N-acetyl-beta-D-glucosaminyl-1,2-alpha-D-mannosyl-1,3)-beta-D-mannosyl-R = UDP + N-acetyl-beta-D-glucosaminyl-1,2-alpha-D-mannosyl-1,6-(N-acetyl-beta-D-glucosaminyl-1,2-alpha-D-mannosyl-1,3)-beta-D-mannosyl-R.
Identifier: GO:0008455
Synonyms: alpha-1,6-mannosylglycoprotein beta-1,2-N-acetylglucosaminyltransferase activity
Parent terms: is a acetylglucosaminyltransferase activity; is a catalytic activity, acting on a glycoprotein
Aspect: molecular function
Evidence codes: EXP inferred from experiment; IBA biological aspect of ancestor; IDA direct assay; IEA electronic annotation; IMP mutant phenotype; TAS traceable author statement

Genes annotated directly (1):
- MGAT2 (alpha-1,6-mannosyl-glycoprotein 2-beta-N-acetylglucosaminyltransferase): enables, IDA PMID:29666272; EXP PMID:36280670; IDA PMID:7635144; IMP PMID:8808595; 3 more
